thin myocardium
Mus musculus (genes given as human orthologs), Harmonizome dataset MPO Gene-Phenotype Associations

reduced thickness of the cardiac muscle layer (Mammalian Phenotype Ontology, MP_0002652)

Link: http://www.informatics.jax.org/searches/Phat.cgi?id=MP:0002652
Set type: phenotype
Association: gene-phenotype associations from phenotyping studies of knockout mice
Measurement: association by various assays depending on phenotype

Genes (71):
- TDG (thymine DNA glycosylase)
- TGFBR3 (transforming growth factor beta receptor 3)
- TAB1 (TGF-beta activated kinase 1 (MAP3K7) binding protein 1)
- DES (desmin)
- CXADR (CXADR cell adhesion molecule)
- MAPK7 (mitogen-activated protein kinase 7)
- TCF21 (transcription factor 21)
- WNK1 (WNK lysine deficient protein kinase 1)
- PDCD10 (programmed cell death 10)
- SENP2 (SUMO specific peptidase 2)
- VCAM1 (vascular cell adhesion molecule 1)
- LMNA (lamin A/C)
- MRTFB (myocardin related transcription factor B)
- B9D1 (B9 domain containing 1)
- ENG (endoglin)
- CFLAR (CASP8 and FADD like apoptosis regulator)
- TMSB4X (thymosin beta 4 X-linked)
- ATE1 (arginyltransferase 1)
- ZFPM2 (zinc finger protein, FOG family member 2)
- NACA (nascent polypeptide associated complex subunit alpha)
- PTPN11 (protein tyrosine phosphatase non-receptor type 11)
- PDPN (podoplanin)
- FADD (Fas associated via death domain)
- PRDM6 (PR/SET domain 6)
- PKD1 (polycystin 1, transient receptor potential channel interacting)
- PAK4 (p21 (RAC1) activated kinase 4)
- RBL2 (RB transcriptional corepressor like 2)
- MB (myoglobin)
- HAND2 (heart and neural crest derivatives expressed 2)
- MGRN1 (mahogunin ring finger 1)
- JUP (junction plakoglobin)
- ADGRG6 (adhesion G protein-coupled receptor G6)
- GRK2 (G protein-coupled receptor kinase 2)
- NCOA6 (nuclear receptor coactivator 6)
- TMOD1 (tropomodulin 1)
- NGF (nerve growth factor)
- FGFRL1 (fibroblast growth factor receptor like 1)
- FOXM1 (forkhead box M1)
- GATA4 (GATA binding protein 4)
- EP300 (EP300 lysine acetyltransferase)
- MED1 (mediator complex subunit 1)
- VCL (vinculin)
- SRSF10 (serine and arginine rich splicing factor 10)
- MAPK1 (mitogen-activated protein kinase 1)
- MEOX2 (mesenchyme homeobox 2)
- FGFR1 (fibroblast growth factor receptor 1)
- ITGAV (integrin subunit alpha V)
- MAPK14 (mitogen-activated protein kinase 14)
- FOXC2 (forkhead box C2)
- MYCN (MYCN proto-oncogene, bHLH transcription factor)
- TMEM100 (transmembrane protein 100)
- DNM1L (dynamin 1L)
- HOPX (HOP homeobox)
- SHC1 (SHC adaptor protein 1)
- PPARG (peroxisome proliferator activated receptor gamma)
- GBE1 (1,4-alpha-glucan branching enzyme 1)
- BCAR1 (BCAR1 scaffold protein, Cas family member)
- AKAP13 (A-kinase anchoring protein 13)
- UBP1 (upstream binding protein 1)
- SALL4 (spalt like transcription factor 4)
- KRAS (KRas proto-oncogene, GTPase)
- TTN (titin)
- GJC1 (gap junction protein gamma 1)
- CASP8 (caspase 8)
- HBEGF (heparin binding EGF like growth factor)
- RB1CC1 (RB1 inducible coiled-coil 1)
- CHD7 (chromodomain helicase DNA binding protein 7)
- PTPRJ (protein tyrosine phosphatase receptor type J)
- JARID2 (jumonji and AT-rich interaction domain containing 2)
- ANKRD17 (ankyrin repeat domain 17)
- UTF1 (undifferentiated embryonic cell transcription factor 1)
